Set: PC3
Species: Homo sapiens
Database: Harmonizome dataset CCLE Cell Line Gene Expression Profiles
Set type: cell line
Association: gene-cell line associations by differential expression of gene across cell lines
Measurement: gene expression by microarray

High expression (269):
GPR153, ICMT, ANXA7, ADK, ECD, DVL1, CDKN3, AP3M1, COL13A1, SEC24C, FZD8, PSEN1, ZWINT, ZNF248, POLR3A, GPR17, SLC35F2, KCNMA1, PNPLA6, CNIH1, EXD2, PI3, PTDSS1, SIM2, CYB561D2,
CHCHD1, KLHL20, CGRRF1, GBX2, CAMK2G, ADAM15, TFCP2, NOX5, SLC52A2, SLC1A6, METTL13, CPTP, IL17RC, CENPL, FST, AURKAIP1, GPR4, PPP3CB, TRAV9-2, TRIM78P, NRBF2, SLC25A39, CALB1, HAO1, CCDC47,
PXN, GPR39, LOC100505474, INHBB, VTI1B, SECTM1, POMGNT2, SUMO3, ADO, NENF, GJD4, RPS6KA4, SAR1A, MAF1, UQCRC1, SAMD8, RHPN1, HOXB13, GKN2, TMEM9, PLEKHG5, DRAP1, KRT81, KRTAP4-4, PPARG,
NRP1, RECQL4, MRPS16, BIRC5, CASP14, MNAT1, EPHA2, TMX1, SMR3A, LOC100128164, TMX2, POFUT4, PUSL1, SLCO4A1, SHARPIN, RER1, GRPR, MED6, SLC25A41, RTRAF, HHLA1, HOXB1, ZNF503-AS2, GUK1, SERPINB7,
EMC7, C5orf46, ERGIC2, CWH43, BMAL2, OR5AK4P, ADCK5, SNPH, PIGC, ATAD3A, ATG16L1, PSKH2, PIGH, SLC39A4, REEP3, STIMATE, SLAMF9, P2RY2, C3orf18, SDF4, SPTSSB, DGAT1, NGEF, C1orf159, ERH,
ARMC7, CANT1, ACAP3, SLC51A, CUL2, IGFBP4, CDCP1, LRRC8E, KCNH4, B3GALNT1, SLC4A11, TYSND1, SLC8B1, MTARC1, SLC35B1, FOSL1, SH3BP5L, ELOC, B3GALT6, TH, PPIF, SYT9, GET3, CALR, ZNF365,
RNF123, CRISP1, SH3GL1P2, CLDN14, COA8, TFF2, APOBEC3C, JKAMP, CDA, EMC4, ERICH5, TMEM115, ADRA2B, SUCO, BPIFA3, EVI5L, SLC39A9, DNAH7, PPP1R12C, SUPV3L1, PRAC2, MCOLN1, PINK1, TVP23C, TMEM222,
TEX55, WDR89, CT62, LOC339666, KAT6B, STXBP2, TMEM25, DHH, PLCD4, RAX, IFRD2, TMEM255B, C2CD2, CYC1, TEX264, XAB2, PRSS3, WDR83OS, GRN, PRRC2C, ACP6, ABHD8, LINC03122, GANAB, GFUS,
NT5DC2, MRPL58, KCNG2, PRDX6, ADAM21, HMGA2, SULF2, SLC6A11, PKP1, LOC100507477, RDH11, PTGFR, GRM7, ZNF672, DCAF4, RTN4RL2, SLC26A6, ADRA1D, PIN1P1, TNFRSF18, CD320, CXCL6, ZSWIM8, SEMA3F, RAMP1,
NEFL, C1orf174, DEFB118, PRAC1, CREM, MUC6, LPAR1, MUSK, MRPS28, LOC100505478, ZBTB20-AS1, SHISA5, SRD5A2, SSU72, G0S2, BLID, ADAMTSL5, TMEM109, LOC100652824, FBN2, PSEN2, SOX21, LAMA3, ORAI1, ZNF787,
WNK4, ZNF35, HYAL2, KIFBP, PLPPR2, ALPI, NIPA2, SCAMP3, DPAGT1, GPR21, UBE2J2, ENDOV, PLPPR5, LILRA3, GH2, PPFIA3, TRAV24, PGM5, PEX10

Low expression (260):
RAB5C, PAFAH1B3, STAT3, KAT2A, PP2D1, ALDH16A1, TGS1, COP1, TSPAN14, RC3H1, ST7-AS2, ACTMAP, DMRTC2, IREB2, FFAR2, DAZAP2, AATF, ZC3H4, SIL1, PPP1R7, WNK1, ZNF507, PDS5A, AUH, KDM3B,
FRMPD3, HEXA, ATXN1L, PI4KA, MSL1, ZC3H7A, RAB2A, TSPYL1, SOCS7, ZXDC, RAD50, PIK3R1, DACT2, PRRC2B, CTNNA1, OR1Q1, ZBTB34, GGNBP2, FBXL20, EARS2, TRAV13-1, VPS13B, SCAF8, RB1CC1, AEBP2,
LYPLA1, PHF12, SREK1, PPWD1, NAA60, ISY1, NSMAF, NKIRAS2, ZNF518A, SLC35E2A, SYNRG, PCMTD1, ERI1, RPL23, MARF1, CCAR2, PTEN, STAT5B, CASC3, RNASE11, ALKBH6, GALT, LCOR, NUFIP2, CDK12,
AP1G1, ARID4B, ANP32B, MTERF4, KRAS, LONRF1, NFATC3, XRN1, KIF19, ATP6V1H, HPS4, WDR73, ZNF830, SLC30A3, ARMC8, RNF168, ANAPC13, PPM1B, CHD2, SLC9B1, NLN, ZNF691, LOC100286925, UGT2B4, GOSR1,
MORC2, SHPRH, COQ7, GARIN6, PTPRO, AP1AR, ANKRD27, SETX, PHF3, MUM1, DHRS13, TMEM68, WHAMM, SIN3A, LOC100506851, PJA2, LOC100507217, PRKAG3, PHC3, VAX2, TF, MAML1, ZMAT3, CCDC117, RFX7,
MBD4, NRAS, UBN1, ZNF512, ZNF200, GUCD1, KIAA0232, GEMIN8, POLR1HASP, FDFT1, ERICH1, PTH, ZNF189, HNRNPA0, ZNF84, INSYN2A, CENPBD1P, GAPVD1, MRPL15, KDM5A, FUBP1, CARD8, SEC16A, MTMR9, PTAR1,
EIF4G3, GARRE1, ARHGAP17, APAF1, RTL10, WWP2, ZCCHC7, SMNDC1, NAGLU, RNF20, ANP32D, QSOX2, GRM3, UBXN2B, VPS37A, NCK1, FOXS1, LOC100506730, PPP6C, AGGF1, EDC4, PDCD7, OSBPL11, COL19A1, RPL4,
NFE2, CES2, LINC00314, TNRC6A, TRAV23DV6, ZNF225, IPPK, SUCNR1, ZNF599, CHCHD7, SNAPC4, WSB1, MIER2, BABAM2, DGLUCY, PDP2, ETFA, IRGQ, NHSL1, PARP6, USP6, IVNS1ABP, PRAF2, CBX5, SETD1B,
TBC1D22A, PIGS, IFT122, DPY19L3, INVS, ZNF283, TMEM169, ZNF397, GABRD, SNX4, TNRC6B, MED29, PRR14L, CRAMP1, PSMD7, ZNF18, TPR, ZNF319, ENTR1, UBA5, DCTN5, CNTN3, CCDC186, TM2D3, IST1,
TAOK1, SLTM, SNUPN, CRNDE, ZNF609, PIK3R4, DMRT2, RNF111, PAFAH1B1, CCP110, LOH12CR2, TAPBPL, ATP1A4, SFR1, ABL1, FNIP1, CSNK1G1, ARIH1, ZNF764, SSX1, HMCES, CERT1, YARS1, OSBPL9, VPS13C,
COX15, SCAPER, UBE2B, SRD5A1, PROM1, ADAM10, FAM120B, TCF12, CNOT6, CDC42SE2
